GO term: RNA lariat debranching enzyme activator activity
Species: Drosophila melanogaster
Database: Gene Ontology annotations
Description: Binds to and increases the activity of an RNA lariat debranching enzyme.
Identifier: GO:0061632
Parent terms: is a ribonuclease activator activity
Aspect: molecular function
Evidence codes: IBA biological aspect of ancestor

Genes annotated directly (1):
- CG7741 (uncharacterized protein): enables, IBA
